chromosome, telomeric region
Aspergillus nidulans FGSC A4, Gene Ontology annotations

The end of a linear chromosome, required for the integrity and maintenance of the end. A chromosome telomere usually includes a region of telomerase-encoded repeats the length of which rarely exceeds 20 bp each and that permits the formation of a telomeric loop (T-loop). The telomeric repeat region is usually preceded by a sub-telomeric region that is gene-poor but rich in repetitive elements. Some telomeres only consist of the latter part (for eg. D. melanogaster telomeres).

Identifier: GO:0000781
Parent terms: is a chromosomal region
Child terms with annotated genes: chromosome, subtelomeric region (3); chromosome, telomeric repeat region (10)
Aspect: cellular component
Evidence codes: IBA biological aspect of ancestor; IEA electronic annotation

Genes annotated directly (2):
- ANIA_00582 (putative replication factor-a protein): is active in, IBA
- ANIA_05815 (aurora family serine/threonine-protein kinase): is active in, IEA

Genes annotated directly: located in, IEA (15):
ANIA_01660, ANIA_01906, ANIA_02141, ANIA_02373, ANIA_02871, ANIA_03753, ANIA_06240, ANIA_07423, ANIA_08205, ANIA_09399, ANIA_10325, bud32, ku70, ku80, tel1

Further genes annotated to more specific terms (10):
ANIA_07325, aof2, ANIA_08876, hdaA, ANIA_02491, ANIA_04797, AN10449, ANIA_06616, LSM3, ANIA_00556
